GO term: positive regulation of translation
Species: Macaca mulatta
Database: Gene Ontology annotations
Description: Any process that activates or increases the frequency, rate or extent of the chemical reactions and pathways resulting in the formation of proteins by the translation of mRNA or circRNA.
Identifier: GO:0045727
Synonyms: positive regulation of protein anabolism; positive regulation of protein biosynthesis; positive regulation of protein biosynthetic process; positive regulation of protein formation; positive regulation of protein synthesis; up regulation of protein biosynthetic process
Parent terms: is a regulation of translation; is a positive regulation of gene expression; is a positive regulation of protein metabolic process
Regulates: positively regulates translation
Child terms with annotated genes: positive regulation of translation in response to stress (5); positive regulation of translational elongation (3); positive regulation of translational termination (2); positive regulation of translational initiation (29); positive regulation of mitochondrial translation (11); positive regulation of cytoplasmic translation (14)
Aspect: biological process
Evidence codes: IBA biological aspect of ancestor; IEA electronic annotation

Genes annotated directly: involved in, IEA (40):
A0A5F7ZVA9, AGO2, BCL3, CSDE1, DDX3X, DHX29, DHX36, DHX57, EEF2, EIF2B5, EIF3E, EIF4A1, EIF4A3, EIF6, ERBB2, HNRNPD, IL6, METTL3, METTL5, MTOR, NAT10, NIBAN1, OGT, PAIP1, PCIF1,
PINK1, PLD1, PLXNB2, POLDIP3, PRKDC, PRMT1, PYM1, RPL26, RPS27L, RPS4X, RPS6KB1, TENT5B, THBS1, YTHDF1, YTHDF3

Genes annotated directly: involved in, IEA; IBA (5):
FMR1, GUF1, LARP4, LARP4B, UPF3B

Genes annotated directly: involved in, IBA (5):
- A0A1D5QQN2
- A0A1D5R9V0
- FXR2 (FMR1 autosomal homolog 2)
- LARP1 (La ribonucleoprotein 1, translational regulator)
- LARP1B (La ribonucleoprotein 1B)

Genes annotated directly: involved in, IBA; IEA (5):
- FXR1 (FMR1 autosomal homolog 1)
- NSUN5 (NOP2/Sun RNA methyltransferase 5)
- PRR16 (proline rich 16)
- RPL5 (ribosomal protein L5)
- UPF3A (UPF3A regulator of nonsense mediated mRNA decay)

Further genes annotated to more specific terms (46):
- A0A1D5RGM0
- AKT2 (AKT serine/threonine kinase 2)
- BOLL (boule homolog, RNA binding protein)
- CNBP (CCHC-type zinc finger nucleic acid binding protein)
- DAZL (deleted in azoospermia like)
- DHX9 (DExH-box helicase 9)
- DNAJC3 (DnaJ heat shock protein family (Hsp40) member C3)
- EIF2B1 (eukaryotic translation initiation factor 2B subunit alpha)
- EIF2B2 (eukaryotic translation initiation factor 2B subunit beta)
- EIF2B3 (eukaryotic translation initiation factor 2B subunit gamma)
- EIF2B4 (eukaryotic translation initiation factor 2B subunit delta)
- EIF4G1 (eukaryotic translation initiation factor 4 gamma 1)
- EIF5A2 (eukaryotic translation initiation factor 5A2)
- FASTKD3 (FAST kinase domains 3)
- HABP4 (hyaluronan binding protein 4)
- HNRNPU (heterogeneous nuclear ribonucleoprotein U)
- IGF2BP1 (insulin like growth factor 2 mRNA binding protein 1)
- JMJD4 (jumonji domain containing 4)
- KHDRBS1 (KH RNA binding domain containing, signal transduction associated 1)
- LOC100271729 (uncharacterized LOC100271729)
- MPV17L2 (MPV17 mitochondrial inner membrane protein like 2)
- NCK1 (NCK adaptor protein 1)
- NCK2 (NCK adaptor protein 2)
- NFAT5 (nuclear factor of activated T cells 5)
- NPM1 (nucleophosmin 1)
- PABPC1 (poly(A) binding protein cytoplasmic 1)
- PIWIL2 (piwi like RNA-mediated gene silencing 2)
- PKP1 (plakophilin 1)
- PPP1R15A (protein phosphatase 1 regulatory subunit 15A)
- PRRC2A (proline rich coiled-coil 2A)
- PRRC2B (proline rich coiled-coil 2B)
- RMND1 (required for meiotic nuclear division 1 homolog)
- RPS6KB2 (ribosomal protein S6 kinase B2)
- RPUSD3 (RNA pseudouridine synthase D3)
- RPUSD4 (RNA pseudouridine synthase D4)
- SH3BGRL (SH3 domain binding glutamate rich protein like)
- SLC6A6 (solute carrier family 6 member 6)
- SMYD5 (SMYD family member 5)
- SYNCRIP (synaptotagmin binding cytoplasmic RNA interacting protein)
- TACO1 (translational activator of cytochrome c oxidase I)
- TRUB2 (TruB pseudouridine synthase family member 2)
- UHMK1 (U2AF homology motif kinase 1)
- UQCC2 (ubiquinol-cytochrome c reductase complex assembly factor 2)
- USP16 (ubiquitin specific peptidase 16)
- YTHDF2 (YTH N6-methyladenosine RNA binding protein F2)
- ZCCHC13 (zinc finger CCHC-type containing 13)
